# ZNF33B (zinc finger protein 33B)

Organism: Homo sapiens
Source: ChEA3 tissue library, osteoblast
Content: genes co-expressed with the factor in samples of this tissue

Co-expressed genes (300):
H2AC6, ZNF277, ZNF586, LRIG3, EIF2S3, SAMD13, H4C8, LPAR6, ZNF781, STK17B, TMEM64, PARD3, WARS2, H3C12, UBE2Q2P16, THA1P, POLR2M, ANKAR, ATE1, H3C13, H2AC13, GTPBP10, KIF26B, AP004289.1, NECAB1,
H3C2, RP11-705C15.2, MCTP2, H4C11, H3C1, MRPS30, C6orf120, TBL1XR1, KBTBD6, RP5-864K19.6, SP8, BBOX1, H3C11, H2BC4, RFTN2, RP4-597J3.1, PCCA, PEAK3, SPATA7, ICE2, H3C3, RP11-288K12.1, RP11-123C21.3, ZCCHC7, IRAK1BP1,
RP11-330C7.3, APLF, ZNF543, LRRC19, SLCO4C1, SLC35E2A, H2AC16, VMP1, NKPD1, NUTM2B, YPEL2, APPBP2, BMP2KL, H2AC7, SLC2A3P4, H2AC14, ARHGAP10, EFCAB5, H2AC12, GABPB1, FOXN3, RP1-34B20.21, H3C10, RP11-177N22.2, TENT5B,
PTEN, IER5L, H2AC17, RHOBTB3, ATF2, NUDT4, RP11-709A23.2, MTRNR2L13, RPS12P5, C6orf163, RP11-44D5.1, ELP2, FGD6, ATP8A2P2, ZNF141, H2BC17, TAS2R18P, H2AC8, ZFAND1, TRMT11, H3C15, H3C14, SAYSD1, B3GAT1, PKIB,
HECA, H2BC21, KLHL24, SSXP10, RPS15AP6, H4C3, SPDYA, RP11-1415C14.4, PPP2R2D, GLRX5, VAPA, H2AC11, SLC44A3, ZNF254, FAR2P2, TIGD2, H2BC13, ZNF250, H2BC3, ADAM3A, SRP72P2, CSNK1G3, DSE, PHKG1, H4C6,
PAPOLG, ZNF286A, H2AC15, H2BC5, RP11-648L3.1, MTRNR2L12, SMG1P4, AC079807.3, H2BC7, H2BC8, RP11-697N18.3, EVI2A, ZNF496, FAM135A, HSPA8P19, HELZ, H4C16, NOA1, HSPBAP1, SNX6, KIZ, LENG9, RP11-1023L17.1, H2BC10, H2AC21,
MKRN5P, IL7, BNC2, BTF3L4, ABRA, MTRNR2L1, RPL9P16, FNTA, MIER1, RP11-673D15.7, AC093084.1, AL358113.1, H1-4, RP11-674I16.1, H2AC4, AC083875.2, RPS26P5, OR3D1P, AP000654.5, RBM14-RBM4, AP000857.2, RPS3AP42, RP11-430H12.2, AC004945.1, PPP1R17,
GLT8D2, NTN3, EIF4E2P1, EIF4B, RP11-332O19.2, RIMBP3C, RP11-144O23.22, TRAPPC2P2, ZSCAN23, OR7E2P, ZNF485, NFU1P2, FAM133CP, H4C1, RP11-475D10.5, OR12D3, SMG1P1, RP11-33B1.1, SNRPGP18, ANAPC10P1, RP11-795J1.2, RP11-180I4.1, MTRNR2L10, NRP2, RP11-21M7.2,
GPR63, HSPE1P13, KCNJ13, LRATD1, H2BC14, TMEM14EP, DDX3P2, H1-5, RP11-277I20.2, SAR1A, RBM45, RPL21P23, LMO3, ZSCAN12, AC069063.2, CSPG4P11, OMG, RLIMP1, RP11-160A9.3, MAPK9, H4C4, FBXO36, CTD-2008O4.1, CHCHD4P5, SLC25A47P1,
IFNW1, RP11-15J10.8, ZZZ3, RP11-613M10.8, H4C5, PPM1D, HSBP1P1, RP11-613H2.1, PLLP, SLC2A3P2, PLCG2, SMG1P3, RSU1P3, DMRTA1, PHF3, RP1-27C22.1, ZNF436, RPSAP57, MPZL1, CTD-2540L5.9, RP11-532F6.2, PPEF2, CTA-298G8.2, GVQW1, MARCKS,
ZNF33A, RP11-768G7.1, H2AC19, PPP1R2, TAS2R64P, FMO3, H3C6, RP11-549L6.2, KCND2, EPC1, ALDH6A1, GNG10P1, RP11-578F21.1, RP4-777G9.1, RP11-22B10.3, PANK1, RAB37, ZNF484, RYK, ELOBP4, AC013286.1, AC096921.2, RP11-226E21.4, TRIM17, COG2,
RAB33B, TNPO1P1, TAS2R30, HLA-Z, RP11-170N16.2, HACD4, ZSWIM1, RP11-176H8.1, CTC-527H23.1, AC000367.1, RP11-410C4.2, CBR4, RP11-19G24.2, RP11-106E7.1, ACSM5, ANKRD30BL, ELF2, OXNAD1, PRICKLE2, RSBN1L, MTRNR2L8, WDR5B, RESF1, ANKRD36C, CBY3
